GO term: branchiomeric skeletal muscle development
Species: Xenopus laevis
Database: Gene Ontology annotations
Description: The process whose specific outcome is the progression of the branchiomeric skeletal muscle over time, from its formation to the mature structure. The branchiomeric muscle is derived from cranial mesoderm and controls facial expression, pharyngeal and laryngeal function, operating the jaw. The muscle begins its development with the differentiation of the muscle cells and ends with the mature muscle. Branchiomeric muscles of mammals correspond to the gill musculature of fish.
Identifier: GO:0014707
Parent terms: is a muscle organ development; is a skeletal muscle tissue development
Aspect: biological process
Evidence codes: ISS sequence or structural similarity

Genes annotated directly (1):
- tcf21.L (transcription factor 21 L homeolog): acts upstream of or within, ISS
